Organism: Homo sapiens
Source: Orphanet rare diseases and associated genes

Associated genes (1):
- ALDH5A1 (aldehyde dehydrogenase 5 family member A1): disease-causing germline mutation(s), PMID:20301374

Disease: Succinic semialdehyde dehydrogenase deficiency
A rare neurometabolic disorder of gamma-aminobutyric acid (GABA) metabolism with a nonspecific clinical presentation (ranging from mild to severe) with the most frequent symptoms being cognitive impairment with prominent deficit in expressive language, hypotonia, ataxia, epilepsy, and behavioral dysregulation.
Identifier: ORPHA:22
Parent terms: is a Disorder of gamma-aminobutyric acid metabolism; is a Neurometabolic disease; is a Metabolic neurotransmission anomaly with epilepsy; is a Rare syndromic intellectual disability without multiple congenital anomalies/dysmorphic syndrome
